Organism: Danio rerio
Source: Gene Ontology annotations
Aspect: biological process
Evidence codes: IEA electronic annotation

Genes annotated directly (1):
- abca12 (ATP binding cassette subfamily A member 12): involved in, IEA

Further genes annotated to more specific terms (2):
nr1h3, zdhhc8b

GO term: positive regulation of cholesterol transport
Any process that activates or increases the frequency, rate or extent of the directed movement of cholesterol into, out of or within a cell, or between cells, by means of some agent such as a transporter or pore.
Identifier: GO:0032376
Synonyms: up regulation of cholesterol transport; up-regulation of cholesterol transport; upregulation of cholesterol transport
Parent terms: is a positive regulation of sterol transport; is a regulation of cholesterol transport
Regulates: positively regulates cholesterol transport
Child terms with annotated genes: positive regulation of cholesterol efflux (2)
